# response to curcumin

Organism: Homo sapiens
Source: Gene Ontology annotations
Aspect: biological process
Evidence codes: IEA electronic annotation

Any process that results in a change in state or activity of a cell or an organism (in terms of movement, secretion, enzyme production, gene expression, etc.) as a result of a curcumin stimulus.

Genes annotated directly (2):
- PRKN (parkin RBR E3 ubiquitin protein ligase): involved in, IEA
- ITGAM (integrin subunit alpha M): involved in, IEA

Further genes annotated to more specific terms (1):
LRRK2

Identifier: GO:1904643
Parent terms: is a response to ether; is a response to ketone
Child terms with annotated genes: cellular response to curcumin (1)
